CMTM2 (Homo sapiens): relations recorded in MSigDB transcription factor motif sets

CMTM2 has its expression controlled by JUN; LEF1; STAT5B.